GSK-356278
Homo sapiens, Probes & Drugs

Targets (6):
- PDE4B (phosphodiesterase 4B): inhibitor
- PDE7A (phosphodiesterase 7A): biochemical pActivity 9.12
- PDE3B (phosphodiesterase 3B): biochemical pActivity 8.3
- PDE4D (phosphodiesterase 4D): inhibitor
- PDE3A (phosphodiesterase 3A): biochemical pActivity 8.3
- PDE4A (phosphodiesterase 4A): inhibitor
